cardiolipin synthase (CMP-forming) activity
Candida dubliniensis CD36, Gene Ontology annotations

Catalysis of the reaction: a CDP-1,2-diacyl-sn-glycerol + a 1,2-diacyl-sn-glycero-3-phospho-(1'-sn-glycerol) = a cardiolipin + CMP + H+.

Identifier: GO:0043337
Synonyms: CDP-diacylglycerol-phosphatidylglycerol phosphatidyltransferase activity
Parent terms: is a phosphatidyltransferase activity
Aspect: molecular function
Evidence codes: IEA electronic annotation

Genes annotated directly (1):
- CD36_04900 (uncharacterized protein): enables, IEA
